TRPM6 (Homo sapiens): relations recorded in curated interaction databases

TRPM6 interacts with ARHGAP24 (BioGRID) [PMID 36168627]; MYH10 (IntAct) [PMID 18675813]; MYH14 (IntAct) [PMID 18675813]; MYH9 (IntAct) [PMID 18675813]; PRKN (BioGRID) [PMID 35256949]; SPON1 (HPRD) [PMID 14976260]; STAU1 (BioGRID) [PMID 30948266].
TRPM6 is in a complex with TRPM7 (CORUM) [PMID 14976260].